osteogenesis imperfecta type 9
Rattus norvegicus, Rat Genome Database disease ontology annotations

An osteogenesis imperfecta that has material basis in mutation in the PPIB gene on chromosome 15q22.

Identifier: DOID:0110349
Synonyms: OI9; OI, Type IX; Osteogenesis Imperfecta, Sillence Type II-III, Without Abnormality of Type I Collagen; osteogenesis imperfecta type IX; PPIB-RELATED CONDITION
Parent terms: is a autosomal recessive disease; is a osteogenesis imperfecta
Evidence codes: ISO sequence orthology; ISS sequence or structural similarity

Genes annotated directly (1):
- Ppib (peptidylprolyl isomerase B): ISO from CTD; ISO from OMIM; ISO from ClinVar PMID:25741868; 1 more
